# PD216394

Organism: Homo sapiens
Source: Probes & Drugs

Targets (9):
- HDAC1 (histone deacetylase 1): cellular pActivity 5.37
- HDAC2 (histone deacetylase 2): cellular pActivity 5.37
- HDAC3 (histone deacetylase 3): cellular pActivity 5.37
- HDAC4 (histone deacetylase 4): biochemical pActivity 7.05; cellular pActivity 7.78
- HDAC5 (histone deacetylase 5): biochemical pActivity 6.85
- HDAC7 (histone deacetylase 7): biochemical pActivity 6.66
- HDAC8 (histone deacetylase 8): cellular pActivity 5.37
- HDAC9 (histone deacetylase 9): biochemical pActivity 6.89
- VHL (von Hippel-Lindau tumor suppressor): cellular pActivity 8.52
